Organism: Caenorhabditis elegans
Source: WormEnrichr library GO Biological Process GeneRIF
Set type: genes linked to the term through PubMed papers that mention both

Genes (36):
- mev-1 (Succinate dehydrogenase cytochrome b560 subunit, mitochondrial)
- hif-1 (Hypoxia-inducible factor 1;PAS domain-containing protein)
- C18H2.2 (pseudo)
- pek-1 (Eukaryotic translation initiation factor 2-alpha kinase pek-1)
- ire-1 (Serine/threonine-protein kinase;non-specific serine/threonine protein kinase)
- imp-2 (Intramembrane protease 2)
- cdc-48.1 (Transitional endoplasmic reticulum ATPase homolog 1)
- sel-10 (F-box/WD repeat-containing protein sel-10)
- ubxn-5 (UBX domain-containing protein 5)
- vab-1 (Ephrin receptor 1)
- mrg-1 (Mortality factor related protein 1)
- wdr-23 (DDB1- and CUL4-associated factor 11 homolog)
- sir-2.1 (NAD-dependent protein deacetylase sir-2.1)
- fem-1 (Sex-determining protein fem-1)
- cul-4 (Cullin-4)
- ubr-4 (UBR-type domain-containing protein)
- lin-23 (F-box domain-containing protein;F-box/WD repeat-containing protein lin-23)
- mec-2 (Band 7 domain-containing protein;Mechanosensory protein 2)
- moag-4 (Modifier of protein aggregation 4)
- vhl-1 (von Hippel-Lindau tumor suppressor homolog)
- xbp-1 (X-box-binding protein 1)
- ddb-1 (DNA damage-binding protein 1)
- ced-3 (Cell death protein 3 subunit p17)
- aip-1 (AN1-type domain-containing protein)
- skn-1 (BZIP domain-containing protein;Protein skinhead-1)
- atx-3 (Ataxin-3 homolog)
- gfat-1 (glutamine--fructose-6-phosphate transaminase (isomerizing))
- fem-3 (Sex-determination protein fem-3)
- daf-12 (Nuclear hormone receptor HR3;Nuclear hormone receptor family member daf-12)
- rfp-1 (E3 ubiquitin-protein ligase bre-1)
- mdt-15 (Mediator of RNA polymerase II transcription subunit 15)
- cdc-48.2 (Transitional endoplasmic reticulum ATPase homolog 2)
- daf-2 (Insulin-like receptor subunit beta;Protein kinase domain-containing protein;receptor protein-tyrosine kinase)
- rpn-10 (26S proteasome non-ATPase regulatory subunit 4)
- zyg-1 (putative serine/threonine-protein kinase zyg-1)
- jamp-1 (JNK1/MAPK8-associated membrane protein homolog)

Gene set: proteasomal protein catabolic process (GO:0010498)
